Transcription factor: GLIS3 (GLIS family zinc finger 3)
Species: Homo sapiens
Database: ChEA3 tissue library, innate immunity
Content: genes co-expressed with the factor in samples of this tissue

Co-expressed genes (300):
ABHD17C UST LRFN5 BASP1 UBE2H LRIG1 MAP4K4 MTURN C1orf198 MDGA1 TANC1 CACHD1 LHFPL6 TUSC1 TRIM9 PGAP4 RCN1 PAM ARFGEF3 FEZ1 GPR161 ZIC2 BNIP3 NAV2 TEAD1
VEGFA TMEM263 TNIK PPFIA2 HABP4 TMEM65 SCG2 TRIB2 ENO2 IGDCC4 NREP AGAP1 SMARCA1 NADK2 ARHGAP21 RNF182 KRAS JAG1 CNN3 PFN2 APBA2 SDK1 KIF21A KIAA0408 AKT3
GPM6B ZNF536 SORBS1 RNF144A VANGL2 NEDD4L NEFL IRX2 NDRG4 CLIP2 ID4 LRRC7 POU3F3 NECTIN3 MAP9 SYT11 SOX11 RND3 SNAP91 CADPS FAM171A1 ENAH PHF21B SLAIN1 FGFR1
PDZRN3 NUDT11 CTNND2 ARMCX3 ZNF521 PPFIA4 IRX1 STMN4 CXADR BEX3 AGPAT4 ADAMTS3 CDH2 PCDHB2 MN1 FAM171B HEY1 NCAM2 TRPC1 PTPN21 SGCB TRIM2 SLC35F1 SLC22A23 TSPAN5
DCLK1 NPAS3 KIF5A GNG2 DDAH1 DPYSL3 ZIC1 RGMB BOC GAP43 CASK RBFOX2 KAZN RCOR2 PPP2CB MLLT11 MPP2 GAREM1 FGF11 SCHIP1 SYBU CD24 PAX3 CTNNA2 NR2F2
KIF5C ELMOD1 SOX1 HTATSF1 PCDHB10 ROBO1 KIF3C CNR1 PGAP1 MAPK10 PTPRD CPE NCKAP1 PGM2L1 GNAI1 DACT1 TJP1 RFX4 RP3-403A15.5 PRR36 HSDL1 SHC3 PCDHB14 CRMP1 ELAVL2
LRP4 TMEM178B CNTNAP2 KCNQ3 NMNAT2 FIBIN TMEM132C INSIG2 PCDHGB7 FAT1 TMEM35A FYN PRICKLE2 NOVA1 LDB2 DPYSL4 TMEFF1 NOS1AP LRRN1 CLIP3 PKIA GPRIN1 PPP1R3C ARHGEF25 CRISPLD1
WNT3 STOX2 LARP6 PCP4L1 ABI2 MID1 DNER PLS3 DLG5 NEO1 DENND2A DZIP1 NRG3 AKAP6 NOL4 ZFYVE9 DIRAS1 DPP10 YES1 TUBB2B SEMA6A KIF26B CRB2 TCEAL4 PCDHGB4
EFNB3 RAB6B GRIA2 POU4F1 TCAF1 CEP250 KLC1 LNX1 GRIN2D PCDHGB6 MYH10 CCDC3 KLF7 GDPD2 REEP1 ADGRB3 RP5-1187M17.10 NAP1L3 PTN RCAN2 WNT7A SPTBN1 NSG2 GALNT8 NRXN1
APLP1 NAP1L2 NAP1L1P1 DLG3 TMEM47 NXN NTM RUNX1T1 MAP6 CAMTA1 MARK1 NFIB SLC17A6 LAMA2 GOLGA2P10 TUSC3 GRIA4 DLG4 NHLH2 PLXNB3 PAK3 SHC2 ADCYAP1 KIF3A SOX9
GPRC5B NEUROD6 BMERB1 MAGED4B UNC5C FSTL5 STMN2 KCTD3 EBF3 JAM2 RCN2 EPB41L4B SULT4A1 ZNF711 GPM6A CNTN1 PCDHB5 RALYL DCLK2 CORO2B TRAM1L1 FNBP1L PURG PCDH7 PNMA2
ROBO2 IFT140 DAB2IP NCAN SLC10A4 ELAVL4 DBN1 TUB NYAP1 PEG3 FLRT3 ST8SIA2 PARD3 ST8SIA1 NLGN4X ANK2 DLG2 MAGED4 CHL1 B3GALNT1 SOBP LMTK3 GRIA3 SYT4 MBOAT2
